Organism: Homo sapiens
Source: Rat Genome Database disease ontology annotations
Evidence codes: IEP expression pattern

Genes annotated directly (1):
- IL1A (interleukin 1 alpha): IEP PMID:7657553

Disease: corneal edema
An excessive amount of fluid in the cornea due to damage of the epithelium or endothelium causing decreased visual acuity.
Identifier: DOID:11030
Synonyms: corneal edemas; corneal oedema
Parent terms: is a corneal disease
